Pathway: Ketone Body Metabolism
Species: Homo sapiens
Database: PathWhiz, Enrichment Map gene sets
Identifier: PW000028

Genes (4):
- BDH1 (3-hydroxybutyrate dehydrogenase 1)
- ACAT1 (acetyl-CoA acetyltransferase 1)
- OXCT1 (3-oxoacid CoA-transferase 1)
- HMGCL (3-hydroxy-3-methylglutaryl-CoA lyase)
